PMC6724602-mbc-30-1272-s007.xlsx-EGR1 Binding Sites-Egr1 EGR1
Homo sapiens, Enrichr library Rummagene transcription factors

Study: PMC6724602
Set type: gene sets mined from supplementary tables of open-access papers
Resource: https://rummagene.com/

Genes (104):
PNPLA2, DAZAP1, ATP5MK, CDC42EP1, CEBPB, ZCCHC12, GIPC1, SFPQ, SSBP4, NAB2, HOXB9, UNCX, LRATD2, DLX2, ENTREP3, MICALL1, GTPBP3, JUNB, POLR1G, TCF3, HAND1, FUS, SCO2, GEMIN6, LRP3,
IFRD2, MID1IP1, CTBP1, ZNF703, NUBP2, ARID5A, ZC3H18, FBXW5, CBX4, MEX3D, ASPNAT, POLR2L, HES1, RUVBL2, PUSL1, DNAJA1, SDF2L1, AGAP3, MAFB, SCRIB, PHLDA2, CDKN2A, NOC3L, EGLN2, ZCCHC18,
REXO1, NDUFA11, SMTN, ARHGDIA, EGR1, SETD1A, ALKBH4, SCAF1, FBXL15, ZNF319, CDC37, EFHD2, MAP1S, ABTB1, H2AC25, ATP5F1D, RAB7A, MPST, RPS28, ERF, ZFP36L2, TRAPPC5, CCND1, IMP3, H1-10,
ULK1, PPP1R10, MRPS12, LRFN1, CTXN1, CSK, NDUFB11, NME3, TMEM102, NFKBIB, NR2F6, NACC1, ADRM1, PPP6R1, VARS1, DBN1, FASN, RPUSD1, ATP5IF1, TNFSF9, BOP1, GPR27, ACTG1, XPO5, SAFB,
NFE2L2, AMH, ESRRA, ID1
